# linear element

Organism: Candida parapsilosis CDC317
Source: Gene Ontology annotations
Aspect: cellular component
Evidence codes: IEA electronic annotation

A proteinaceous scaffold associated with fission yeast chromosomes during meiotic prophase. Linear elements consist of a protein complex, LinE, with four main structural components (Rec10, Rec25, Rec27, and Mug20 in S. pombe) associated with chromatin. The resulting structure is related to but not equivalent to the synaptonemal complex.

Genes annotated directly (2):
- CPAR2_406290 (serine/threonine protein kinase): located in, IEA
- SMT3 (SUMO family protein): located in, IEA

Identifier: GO:0030998
Parent terms: is a synaptonemal structure
